Compounds and their targets, DGIdb
Organism: Homo sapiens
Each line gives the genes, then the name.

KCNH2 (DTC) -> TCMDC-125236
KCNH2 (DTC) -> SJ000130653
KCNH2 (DTC) -> MMV667489
KCNH2 (DTC) -> MMV396635
KCNH2 (DTC) -> TCMDC-123456
KCNH2 (DTC) -> MMV007474
KCNH2 (DTC) -> GNF-PF-1782
KCNH2 (DTC) -> SJ000217742
KCNH2 (DTC) -> MMV274073
KCNH2 (DTC) -> TCMDC-124653
KCNH2 (DTC) -> BENZAMIL HYDROCHLORIDE
KCNH2 (DTC) -> MMV020403
KCNH2 (DTC) -> SJ000217121
KCNH2 (DTC) -> ZIMELIDINE DIHYDROCHLORIDE
KCNH2 (DTC) -> TCMDC-124183
KCNH2 (DTC) -> GNF-PF-4431
KCNH2 (DTC) -> MMV665961
KCNH2 (DTC) -> GNF-PF-1686
KCNH2 (DTC) -> TRIFLUPERIDOL HYDROCHLORIDE
KCNH2 (DTC) -> MMV665980
KCNH2 (DTC) -> GNF-PF-3446
KCNH2 (DTC) -> TCMDC-124555
KCNH2 (DTC) -> TCMDC-123798
KCNH2 (DTC) -> TCMDC-124620
KCNH2 (DTC) -> DARUISOLINE
KCNH2 (DTC) -> TCMDC-124340
KCNH2 (DTC) -> SJ000156747
KCNH2 (DTC) -> MMV000653
KCNH2 (DTC) -> MMV665814
KCNH2 (DTC); AHR (DTC) -> CSC
KCNH2 (DTC); ALOX15 (DTC) -> MMV007363
KCNH2 (DTC); AR (DTC); IDH1 (DTC) -> AMPEROZIDE HYDROCHLORIDE
KCNH2 (DTC); ATAD5 (DTC) -> MMV020651
KCNH2 (DTC); ATXN2 (DTC); CYP3A4 (DTC) -> N-AMINOHEXYL-5-CHLORO-1-NAPTHALENESULFONAMIDE HYDROCHLORIDE
KCNH2 (DTC); CHRM1 (inhibitor; ChEMBL) -> BENZTROPINE MESYLATE
KCNH2 (DTC); DRD4 (inhibitor; GuideToPharmacology) -> U101958
KCNH2 (DTC); EHMT2 (DTC) -> H-89 CHLORIDE
KCNH2 (DTC); GMNN (DTC) -> FLUNARIZINE HYDROCHLORIDE
KCNH2 (DTC); HRH1 (inhibitor; ChEMBL) -> CHLORPHENIRAMINE MALEATE
KCNH2 (DTC); HRH1 (inhibitor; ChEMBL) -> DEXBROMPHENIRAMINE MALEATE
